Organism: Homo sapiens
Source: DSigDB
Evidence: approved drug, PubChem bioassay activity

Targets (18):
- ABCB1 (ATP binding cassette subfamily B member 1)
- AR (androgen receptor): Potency 21.3138 uM; Potency 26.6032 uM
- CHRM1 (cholinergic receptor muscarinic 1)
- CHRM4 (cholinergic receptor muscarinic 4)
- CHRM5 (cholinergic receptor muscarinic 5)
- DRD1 (dopamine receptor D1)
- DRD2 (dopamine receptor D2)
- DRD3 (dopamine receptor D3)
- GLP1R (glucagon like peptide 1 receptor): Potency 6.3096 uM
- IDH1 (isocitrate dehydrogenase (NADP(+)) 1): Potency 23.1093 uM
- IL1B (interleukin 1 beta)
- KCNH2 (potassium voltage-gated channel subfamily H member 2): Potency 7.9433 uM
- KCNQ1 (potassium voltage-gated channel subfamily Q member 1)
- MLLT3 (MLLT3 super elongation complex subunit)
- PLCG1 (phospholipase C gamma 1)
- SLC6A2 (solute carrier family 6 member 2)
- SLC6A4 (solute carrier family 6 member 4)
- TDP1 (tyrosyl-DNA phosphodiesterase 1): Potency 9.2 uM; Potency 14.9631 uM; Potency 20.5962 uM

Compound: Nortriptyline hydrochloride
